Organism: Homo sapiens
Source: Human Protein Atlas (part 2 of 4)

Genes, continued:
- PLCL1: (cell type enhanced, 2120.8 nCPM)
- DOK5: (cell type enhanced, 147.9 nCPM)
- CLK2: (cell type enhanced, 18.8 nCPM)
- VPS33A: (group enriched, 27.9 nCPM)
- GFAP: (cell type enriched, 781.6 nCPM)
- CASKIN1: (cell type enhanced, 68.7 nCPM)
- NFKBIL1: (cell type enhanced, 16.2 nCPM)
- BRSK2: (cell type enhanced, 44.6 nCPM)
- DCC: (group enriched, 1894.5 nCPM)
- GOLIM4: (cell type enhanced, 408.0 nCPM)
- PPP1R18: (cell type enriched, 43.3 nCPM)
- HPS1: (cell type enhanced, 45.2 nCPM)
- SLC52A2 (solute carrier family 52 member 2): (cell type enhanced, 8.0 nCPM)
- ZIC2: (group enriched, 82.8 nCPM)
- VSX2: (group enriched, 144.2 nCPM)
- ZFYVE16: (cell type enhanced, 871.5 nCPM)
- NBPF19: (group enriched, 33.8 nCPM)
- CHL1: (cell type enhanced, 1191.4 nCPM)
- RNF31: (group enriched, 22.7 nCPM)
- MEGF11: (group enriched, 1037.4 nCPM)
- APC2: (group enriched, 176.9 nCPM)
- NR2F1: (cell type enhanced, 279.9 nCPM)
- OR2M3: (cell type enhanced, 2.0 nCPM)
- TRPS1: (cell type enhanced, 1533.6 nCPM)
- CSF1R: (group enriched, 701.8 nCPM)
- ZNF404: (cell type enhanced, 29.0 nCPM)
- CTTNBP2: (cell type enhanced, 601.7 nCPM)
- IGDCC3: (cell type enhanced, 39.7 nCPM)
- LANCL3: (cell type enhanced, 178.2 nCPM)
- SYN1: (cell type enhanced, 13.2 nCPM)
- ARHGAP11A (Rho GTPase activating protein 11A): (cell type enhanced, 2.1 nCPM)
- TBC1D9B: (cell type enhanced, 46.2 nCPM)
- LIPA: (group enriched, 407.0 nCPM)
- EDC4: (cell type enhanced, 14.7 nCPM)
- MAPK8IP1: (cell type enhanced, 76.1 nCPM)
- TPBGL: (group enriched, 11.2 nCPM)
- MRPS12: (cell type enhanced, 7.3 nCPM)
- PODNL1: (cell type enhanced, 2.9 nCPM)
- WARS1: (cell type enhanced, 282.7 nCPM)
- PCDHA6: (cell type enhanced, 65.9 nCPM)
- BCKDHA: (cell type enhanced, 10.9 nCPM)
- MYT1: (cell type enriched, 238.7 nCPM)
- MYG1: (cell type enhanced, 11.6 nCPM)
- ASPA: (cell type enhanced, 338.6 nCPM)
- LDB3: (group enriched, 297.4 nCPM)
- GABRG1: (cell type enhanced, 275.5 nCPM)
- CALN1: (cell type enhanced, 548.8 nCPM)
- MIEF2: (cell type enhanced, 5.4 nCPM)
- BCAT2: (cell type enhanced, 331.2 nCPM)
- BBS1: (group enriched, 41.5 nCPM)
- MEF2B: (group enriched, 14.9 nCPM)
- SOX11: (cell type enhanced, 15.6 nCPM)
- TMEM121: (cell type enhanced, 25.4 nCPM)
- STN1: (cell type enhanced, 20.1 nCPM)
- RGS11 (regulator of G protein signaling 11): (cell type enhanced, 52.4 nCPM)
- HNRNPLL: (cell type enhanced, 310.0 nCPM)
- MMP17: (cell type enhanced, 52.1 nCPM)
- MMP11: (cell type enhanced, 1.3 nCPM)
- ADAMTS17: (cell type enhanced, 572.9 nCPM)
- MAD1L1: (cell type enhanced, 84.3 nCPM)
- SPRN: (cell type enhanced, 7.6 nCPM)
- ARHGAP39: (cell type enhanced, 81.8 nCPM)
- C1QL1: (cell type enhanced, 185.6 nCPM)
- GPR83 (G protein-coupled receptor 83): (group enriched, 6.7 nCPM)
- AKNAD1: (group enriched, 62.2 nCPM)
- FAM13C: (cell type enhanced, 571.7 nCPM)
- ADAMTS10: (cell type enhanced, 69.4 nCPM)
- PCDHGA11: (group enriched, 1.4 nCPM)
- A1BG: (cell type enhanced, 22.5 nCPM)
- TTYH1: (cell type enriched, 426.4 nCPM)
- KNOP1: (cell type enhanced, 188.5 nCPM)
- GPR34: (group enriched, 282.9 nCPM)
- ARHGEF26 (Rho guanine nucleotide exchange factor 26): (group enriched, 389.7 nCPM)
- SH3TC2: (cell type enhanced, 286.3 nCPM)
- DCAF15: (cell type enhanced, 19.4 nCPM)
- ANK2: (cell type enhanced, 6456.2 nCPM)
- HAVCR2: (cell type enhanced, 220.7 nCPM)
- TMEM273: (cell type enhanced, 58.4 nCPM)
- ASB2: (cell type enhanced, 2.4 nCPM)
- CAMK4: (cell type enhanced, 274.6 nCPM)
- SLC38A1: (cell type enhanced, 861.4 nCPM)
- MOG: (cell type enriched, 661.1 nCPM)
- USH1C: (cell type enhanced, 192.8 nCPM)
- MVB12B: (cell type enhanced, 603.4 nCPM)
- TJP2: (cell type enriched, 343.0 nCPM)
- CLGN (calmegin): (cell type enhanced, 197.7 nCPM)
- NOS1AP: (cell type enhanced, 778.7 nCPM)
- CSRNP3: (cell type enhanced, 424.8 nCPM)
- SLC2A4 (solute carrier family 2 member 4): (cell type enhanced, 4.8 nCPM)
- DHH: (group enriched, 38.0 nCPM)
- ENSG00000290316: (cell type enhanced, 17.1 nCPM)
- NSG2: (group enriched, 176.3 nCPM)
- PTBP2: (cell type enhanced, 749.1 nCPM)
- TOPORS: (group enriched, 23.7 nCPM)
- ANGEL1: (cell type enhanced, 116.7 nCPM)
- CA2: (cell type enhanced, 1234.5 nCPM)
- EPHA5: (cell type enhanced, 111.6 nCPM)
- NICN1: (group enriched, 3.1 nCPM)
- GLI3: (cell type enhanced, 474.3 nCPM)
- CACNA1A: (cell type enhanced, 736.9 nCPM)
- B3GAT2: (cell type enhanced, 100.0 nCPM)
- EXOSC4: (cell type enhanced, 6.0 nCPM)
- PRODH: (group enriched, 12.8 nCPM)
- RTTN: (cell type enriched, 746.1 nCPM)
- PVALEF: (cell type enhanced, 8.0 nCPM)
- TTLL3: (cell type enhanced, 78.6 nCPM)
- RPH3A: (group enriched, 88.0 nCPM)
- TAFA1: (group enriched, 561.1 nCPM)
- PRORP: (group enriched, 69.3 nCPM)
- STAC2: (cell type enriched, 960.2 nCPM)
- PRR18: (cell type enriched, 74.5 nCPM)
- AKAP12: (cell type enhanced, 1424.2 nCPM)
- FRZB: (group enriched, 3403.4 nCPM)
- HLA-DOB: (cell type enhanced, 3.3 nCPM)
- CLEC7A: (group enriched, 220.6 nCPM)
- SYS1: (cell type enhanced, 13.5 nCPM)
- DDX47: (cell type enhanced, 18.2 nCPM)
- TBC1D12: (cell type enhanced, 304.7 nCPM)
- TTLL4: (cell type enhanced, 91.0 nCPM)
- FAM131B (family with sequence similarity 131 member B): (cell type enhanced, 30.9 nCPM)
- TTLL11 (tubulin tyrosine ligase like 11): (cell type enhanced, 312.6 nCPM)
- MMP28: (cell type enhanced, 99.8 nCPM)
- LRP3: (cell type enhanced, 27.4 nCPM)
- AMPH: (cell type enhanced, 136.2 nCPM)
- CHST2: (cell type enhanced, 96.4 nCPM)
- RSPO4: (cell type enhanced, 20.0 nCPM)
- FNTB: (cell type enhanced, 111.8 nCPM)
- TTYH2: (cell type enhanced, 302.4 nCPM)
- PCDH10: (cell type enhanced, 121.6 nCPM)
- TNNI3K: (group enriched, 85.1 nCPM)
- SH3BP1: (cell type enriched, 35.2 nCPM)
- RGPD5: (group enriched, 3.9 nCPM)
- SH3GL3: (cell type enhanced, 1310.9 nCPM)
- ST8SIA5: (cell type enhanced, 52.4 nCPM)
- ABHD12B: (cell type enhanced, 233.9 nCPM)
- ENTPD2: (cell type enhanced, 63.3 nCPM)
- CEP170: (group enriched, 465.0 nCPM)
- MSTN: (cell type enhanced, 14.6 nCPM)
- NAPEPLD: (cell type enhanced, 263.3 nCPM)
- NSMF: (cell type enhanced, 119.6 nCPM)
- MDGA2: (group enriched, 2818.7 nCPM)
- ELMOD1: (cell type enhanced, 123.7 nCPM)
- UCN2: (cell type enhanced, 5.5 nCPM)
- CSGALNACT1: (cell type enhanced, 966.1 nCPM)
- GPS2: (cell type enhanced, 42.9 nCPM)
- SCRG1 (stimulator of chondrogenesis 1): (cell type enhanced, 174.2 nCPM)
- GAS7: (cell type enhanced, 526.3 nCPM)
- NKX6-2: (group enriched, 334.6 nCPM)
- NPIPA1: (cell type enhanced, 34.8 nCPM)
- FAM181B: (cell type enriched, 322.7 nCPM)
- SLITRK1: (cell type enriched, 110.6 nCPM)
- TAP2: (cell type enhanced, 18.7 nCPM)
- ABCB6: (group enriched, 16.8 nCPM)
- CDH4: (cell type enhanced, 322.4 nCPM)
- SENP3: (group enriched, 27.1 nCPM)
- GAB1: (cell type enhanced, 1231.1 nCPM)
- NHSL2 (NHS like 2): (cell type enhanced, 259.7 nCPM)
- MYT1L: (cell type enhanced, 310.0 nCPM)
- TLR4: (cell type enhanced, 1.0 nCPM)
- PDGFB (platelet derived growth factor subunit B): (cell type enhanced, 120.0 nCPM)
- USP54: (cell type enhanced, 697.8 nCPM)
- CACHD1: (cell type enhanced, 601.9 nCPM)
- PURG: (group enriched, 89.1 nCPM)
- PSMA6: (group enriched, 47.4 nCPM)
- GNAI1: (cell type enhanced, 505.9 nCPM)
- MYO5A: (cell type enhanced, 579.7 nCPM)
- MTMR7: (cell type enhanced, 197.8 nCPM)
- DNAJC28: (cell type enhanced, 5.5 nCPM)
- RNF112: (cell type enhanced, 21.1 nCPM)
- FIBIN: (cell type enhanced, 38.4 nCPM)
- SOX6 (SRY-box transcription factor 6): (cell type enhanced, 2702.9 nCPM)
- SUSD5: (cell type enhanced, 114.0 nCPM)
- CALML4: (cell type enhanced, 9.6 nCPM)
- NRM: (cell type enhanced, 2.1 nCPM)
- ABCA8: (cell type enhanced, 494.6 nCPM)
- DPYSL5: (group enriched, 327.7 nCPM)
- PAMR1: (cell type enhanced, 636.4 nCPM)
- UGT8: (group enriched, 850.8 nCPM)
- JAKMIP3: (cell type enhanced, 93.7 nCPM)
- RUBCNL: (cell type enhanced, 239.5 nCPM)
- RXRG: (cell type enhanced, 37.7 nCPM)
- KBTBD11: (group enriched, 31.5 nCPM)
- SYT17 (synaptotagmin 17): (cell type enhanced, 179.5 nCPM)
- SHROOM4: (cell type enhanced, 583.8 nCPM)
- PACS2: (cell type enhanced, 202.8 nCPM)
- ST3GAL3: (group enriched, 120.4 nCPM)
- MEF2C (myocyte enhancer factor 2C): (cell type enhanced, 2881.3 nCPM)
- PCDH9: (cell type enriched, 13244.2 nCPM)
- FGF20: (cell type enriched, 76.4 nCPM)
- OLFM2: (cell type enhanced, 225.2 nCPM)
- MYO19: (cell type enhanced, 44.9 nCPM)
- RAPGEF3: (cell type enhanced, 134.1 nCPM)
- AGAP5: (group enriched, 19.4 nCPM)
- ZSWIM4: (cell type enhanced, 11.5 nCPM)
- ABCD2: (group enriched, 115.3 nCPM)
- ATF7 (activating transcription factor 7): (group enriched, 205.6 nCPM)
- GIMAP5: (cell type enhanced, 21.4 nCPM)
- RASL10A: (cell type enhanced, 46.5 nCPM)
- SNX14: (group enriched, 156.7 nCPM)
- SAMD12: (cell type enhanced, 1005.0 nCPM)
- PARN: (cell type enhanced, 113.6 nCPM)
- SGCZ: (group enriched, 1506.7 nCPM)
- AC011043.1: (cell type enhanced, 46.3 nCPM)
- MRPS18B: (cell type enhanced, 20.7 nCPM)
- ZNF844: (cell type enhanced, 22.2 nCPM)
- MAP3K5: (cell type enhanced, 1412.2 nCPM)
- GJC3: (group enriched, 44.6 nCPM)
- HEPACAM: (cell type enhanced, 267.7 nCPM)
- HSPA6: (cell type enriched, 14.7 nCPM)
- ZNF501: (cell type enhanced, 8.5 nCPM)
- PARL: (cell type enhanced, 79.3 nCPM)
- KCNIP3: (cell type enhanced, 103.0 nCPM)
- FZD9: (cell type enhanced, 18.2 nCPM)
- SRCAP: (cell type enhanced, 27.7 nCPM)
- GPM6B: (cell type enhanced, 1895.6 nCPM)
- MED18: (cell type enhanced, 2.4 nCPM)
- TGIF2: (group enriched, 78.3 nCPM)
- ATRNL1: (cell type enhanced, 1822.8 nCPM)
- HS3ST4: (group enriched, 1017.5 nCPM)
- IQCK: (cell type enhanced, 230.0 nCPM)
- IFNGR1 (interferon gamma receptor 1): (cell type enhanced, 673.8 nCPM)
- KEL: (group enriched, 32.9 nCPM)
- RNF125: (cell type enhanced, 87.6 nCPM)
- OLIG2: (cell type enriched, 248.2 nCPM)
- CNTNAP5: (group enriched, 1167.7 nCPM)
- MGAT3: (cell type enhanced, 50.6 nCPM)
- CTXND1: (cell type enhanced, 195.2 nCPM)
- FAM177B: (cell type enhanced, 187.5 nCPM)
- EHMT2 (euchromatic histone lysine methyltransferase 2): (cell type enhanced, 36.0 nCPM)
- HAPLN4: (group enriched, 3.3 nCPM)
- P2RY13: (group enriched, 265.2 nCPM)
- MAML1: (cell type enhanced, 38.6 nCPM)
- ZNF251: (group enriched, 55.1 nCPM)
- NTRK2: (cell type enhanced, 2373.3 nCPM)
- RARB: (cell type enhanced, 680.2 nCPM)
- CARMIL1: (cell type enhanced, 1307.7 nCPM)
- NCAM2: (cell type enhanced, 2749.5 nCPM)
- PMF1: (group enriched, 32.9 nCPM)
- HTD2: (group enriched, 10.9 nCPM)
- PRKG2: (cell type enhanced, 182.8 nCPM)
- KCNT2: (cell type enhanced, 582.7 nCPM)
- IFNA2: (cell type enriched, 3.2 nCPM)
- SORCS2 (sortilin related VPS10 domain containing receptor 2): (cell type enhanced, 211.3 nCPM)
- ZNF852 (zinc finger protein 852): (group enriched, 14.9 nCPM)
- MYH15: (cell type enhanced, 38.1 nCPM)
- COG5 (component of oligomeric golgi complex 5): (group enriched, 315.5 nCPM)
- SMIM35: (cell type enhanced, 129.7 nCPM)
- TAP1: (cell type enhanced, 12.3 nCPM)
- PFDN5: (group enriched, 49.2 nCPM)
- GRIN2B: (cell type enhanced, 253.8 nCPM)
- PCDHGB6: (group enriched, 6.6 nCPM)
- CRMP1 (collapsin response mediator protein 1): (cell type enhanced, 127.0 nCPM)
- SLC22A15 (solute carrier family 22 member 15): (cell type enhanced, 355.6 nCPM)
- GALT: (cell type enhanced, 28.7 nCPM)
- LRRTM2: (group enriched, 40.0 nCPM)
- CNTFR: (cell type enhanced, 83.4 nCPM)
- KCND2: (group enriched, 2968.6 nCPM)
- ZNF177: (group enriched, 19.1 nCPM)
- GRM3: (group enriched, 1329.2 nCPM)
- GNA14: (cell type enhanced, 374.8 nCPM)
- DAPL1: (cell type enhanced, 579.1 nCPM)
- PLA2G4C: (cell type enhanced, 176.4 nCPM)
- XKR4: (group enriched, 1032.6 nCPM)
- MSH5: (cell type enhanced, 16.3 nCPM)
- SPRED1: (cell type enhanced, 698.3 nCPM)
- CACNG8: (cell type enhanced, 43.5 nCPM)
- SULF1: (cell type enhanced, 562.1 nCPM)
- RPS6KA1: (cell type enhanced, 80.3 nCPM)
- NCAM1: (cell type enhanced, 1441.0 nCPM)
- OR2AK2: (cell type enhanced, 1.1 nCPM)
- CCL3: (cell type enhanced, 35.0 nCPM)
- CHST1: (cell type enhanced, 61.0 nCPM)
- RIGI: (group enriched, 62.3 nCPM)
- LPAR4: (group enriched, 19.6 nCPM)
- GCNT2: (group enriched, 243.6 nCPM)
- PRKAG1: (group enriched, 34.9 nCPM)
- FOXO6: (cell type enhanced, 3.2 nCPM)
- TRPM3: (cell type enhanced, 5527.6 nCPM)
- RIT2: (group enriched, 303.3 nCPM)
- PADI1: (cell type enhanced, 3.0 nCPM)
- SGPP1: (cell type enhanced, 88.9 nCPM)
- RBAK: (group enriched, 15.0 nCPM)
- KCNA2: (cell type enhanced, 55.4 nCPM)
- RAB39A: (cell type enhanced, 82.3 nCPM)
- CRLS1: (cell type enhanced, 47.1 nCPM)
- H2AC7: (cell type enriched, 4.5 nCPM)
- DIPK1C: (cell type enriched, 219.4 nCPM)
- DBP: (cell type enhanced, 153.9 nCPM)
- UCN: (cell type enhanced, 9.4 nCPM)
- HSPA12A: (cell type enhanced, 317.9 nCPM)
- NCKAP5: (cell type enhanced, 2237.0 nCPM)
- CERCAM: (cell type enhanced, 679.2 nCPM)
- MED17: (cell type enhanced, 33.9 nCPM)
- TBCEL: (group enriched, 50.0 nCPM)
- CLN3: (cell type enhanced, 21.3 nCPM)
- GLRB (glycine receptor beta): (cell type enhanced, 142.3 nCPM)
- RIMS1: (cell type enhanced, 451.2 nCPM)
- NTM: (group enriched, 3562.3 nCPM)
- S100B: (cell type enriched, 1448.6 nCPM)
- NMUR2: (group enriched, 11.9 nCPM)
- MPPED1: (group enriched, 18.0 nCPM)
- FAN1: (group enriched, 63.9 nCPM)
- FMN2: (cell type enhanced, 1387.5 nCPM)
- CREG2: (group enriched, 23.3 nCPM)
- LSAMP: (cell type enhanced, 8316.9 nCPM)
- OR2L13: (cell type enhanced, 6.3 nCPM)
- AARSD1 (alanyl-tRNA synthetase domain containing 1): (group enriched, 18.3 nCPM)
- ENSG00000265118: (cell type enhanced, 2.7 nCPM)
- OR3A2: (cell type enhanced, 51.8 nCPM)
- HHATL: (cell type enhanced, 72.7 nCPM)
- BCAP29: (cell type enhanced, 65.4 nCPM)
- OAF: (cell type enhanced, 377.0 nCPM)
- CRB1: (cell type enhanced, 594.7 nCPM)
- PYGL: (cell type enhanced, 443.4 nCPM)
- TMEM144: (cell type enriched, 1569.6 nCPM)
- TADA2A: (cell type enhanced, 42.2 nCPM)
- ITGAM: (cell type enhanced, 200.5 nCPM)
- NOMO1: (cell type enhanced, 33.4 nCPM)
- MSANTD4: (cell type enhanced, 150.3 nCPM)
- NECAB1: (cell type enhanced, 360.7 nCPM)
- PRSS53 (serine protease 53): (cell type enhanced, 3.4 nCPM)
- WSCD1 (WSC domain sialate O sulfotransferase 1): (cell type enhanced, 168.2 nCPM)
- MAPT: (group enriched, 379.1 nCPM)
- UBE2W: (cell type enhanced, 332.0 nCPM)
- TARS3: (cell type enhanced, 272.3 nCPM)
- TRPC4: (cell type enhanced, 78.8 nCPM)
- KDM4A: (group enriched, 34.7 nCPM)
- VXN: (cell type enhanced, 40.0 nCPM)
- AMT: (group enriched, 18.3 nCPM)
- HPS3: (cell type enhanced, 159.9 nCPM)
- ST3GAL6: (cell type enhanced, 721.6 nCPM)
- DPY19L3: (cell type enhanced, 250.7 nCPM)
- PRR3: (group enriched, 25.3 nCPM)
- CLIC4: (cell type enhanced, 1130.9 nCPM)
- SDCCAG8: (cell type enhanced, 729.4 nCPM)
- TMT1A (thiol methyltransferase 1A): (group enriched, 121.5 nCPM)
- PLP1: (cell type enriched, 5518.7 nCPM)
- GOSR2: (cell type enhanced, 40.3 nCPM)
- NRXN2: (cell type enhanced, 121.0 nCPM)
- POU3F1: (cell type enhanced, 50.9 nCPM)
- SHC3: (cell type enhanced, 474.2 nCPM)
- TTBK1: (cell type enhanced, 24.3 nCPM)
- KAZN: (cell type enhanced, 2346.1 nCPM)
- GET1: (cell type enhanced, 54.7 nCPM)
- FXYD1: (cell type enriched, 262.7 nCPM)
- GPIHBP1: (group enriched, 23.3 nCPM)
- PARVG: (cell type enhanced, 85.6 nCPM)
- INSYN1: (cell type enhanced, 32.2 nCPM)
- TMEM63A: (cell type enhanced, 228.8 nCPM)
- PRSS51: (cell type enhanced, 13.8 nCPM)
- NKAIN1: (group enriched, 39.3 nCPM)
- KLKB1: (group enriched, 99.2 nCPM)
- SNPH (syntaphilin): (cell type enhanced, 21.2 nCPM)
- MYO3A: (cell type enhanced, 475.7 nCPM)
- GREB1L: (cell type enhanced, 524.0 nCPM)
- PCDHGA7: (cell type enhanced, 1.9 nCPM)
- AGPAT4: (cell type enhanced, 549.6 nCPM)
- ARPP21: (cell type enhanced, 869.8 nCPM)
- LMTK1: (cell type enhanced, 412.1 nCPM)
- EDN3: (cell type enriched, 722.6 nCPM)
- OSCAR: (cell type enhanced, 20.7 nCPM)
- GPC2: (cell type enhanced, 17.5 nCPM)
- MAP7 (microtubule associated protein 7): (cell type enhanced, 1845.9 nCPM)
- NALF1: (cell type enhanced, 2806.7 nCPM)
- DOCK7 (dedicator of cytokinesis 7): (cell type enhanced, 532.4 nCPM)
- ARPC4: (cell type enhanced, 36.1 nCPM)
- CHD1L (chromodomain helicase DNA binding protein 1 like): (cell type enhanced, 99.3 nCPM)
- ZNF728: (cell type enhanced, 16.4 nCPM)
- COL11A2: (group enriched, 7.4 nCPM)
- P2RY12: (group enriched, 1602.7 nCPM)
- C4orf50: (cell type enhanced, 19.2 nCPM)
- TUBB4A (tubulin beta 4A class IVa): (cell type enhanced, 184.3 nCPM)
- BHLHE41: (cell type enhanced, 508.8 nCPM)
- SEMA3E: (cell type enhanced, 244.5 nCPM)
- HSF1: (cell type enhanced, 25.7 nCPM)
- STXBP5L: (cell type enhanced, 477.2 nCPM)
- HTRA1: (cell type enhanced, 431.4 nCPM)
- TMED7: (group enriched, 62.3 nCPM)
- SLC12A7: (cell type enhanced, 26.9 nCPM)
- ENSG00000285082: (group enriched, 414.5 nCPM)
- PTGR2: (cell type enhanced, 22.2 nCPM)
- SGCD: (cell type enhanced, 1010.3 nCPM)
- CPNE2: (cell type enhanced, 114.7 nCPM)
- ZNF514: (cell type enhanced, 14.4 nCPM)
- PPT2: (group enriched, 7.2 nCPM)
- NFATC4: (cell type enriched, 54.4 nCPM)
- PSD2: (group enriched, 253.2 nCPM)
- CNTF (ciliary neurotrophic factor): (cell type enhanced, 1.8 nCPM)
- SYNCRIP: (group enriched, 74.4 nCPM)
- APLNR: (group enriched, 21.7 nCPM)
- ATOH8: (cell type enhanced, 121.7 nCPM)
- CDK5RAP3: (cell type enhanced, 69.6 nCPM)
- FGF11: (cell type enhanced, 17.0 nCPM)
- PLA2G4A: (cell type enhanced, 306.8 nCPM)
- MRPS24: (cell type enhanced, 14.9 nCPM)
- MLYCD: (cell type enhanced, 31.0 nCPM)
- XKRX: (cell type enhanced, 16.5 nCPM)
- DISP1: (cell type enhanced, 606.3 nCPM)
- VPS11: (cell type enhanced, 16.2 nCPM)
- SIRT2: (cell type enriched, 303.3 nCPM)
- ENTREP1: (cell type enhanced, 490.6 nCPM)
- PPP1R16B: (cell type enhanced, 421.9 nCPM)
- RHPN1: (cell type enhanced, 72.4 nCPM)
- COL25A1: (cell type enriched, 9594.6 nCPM)
- SORCS1: (cell type enhanced, 1154.2 nCPM)
- GPR19: (cell type enhanced, 19.5 nCPM)
- TMEM158: (cell type enhanced, 94.0 nCPM)
- ADCY7: (cell type enhanced, 185.4 nCPM)
- APBA1: (cell type enhanced, 244.4 nCPM)
- SLC37A4 (solute carrier family 37 member 4): (cell type enhanced, 12.8 nCPM)
- BACC1: (cell type enhanced, 13.0 nCPM)
- ASIC4 (acid sensing ion channel subunit family member 4): (group enriched, 72.5 nCPM)
- PCDHGB2: (cell type enhanced, 1.4 nCPM)
- MTCL3: (group enriched, 36.3 nCPM)
- IFI44L: (cell type enhanced, 143.9 nCPM)
- HS6ST2: (cell type enhanced, 237.3 nCPM)
- PEX5L: (group enriched, 2214.1 nCPM)
- TWIST2: (cell type enhanced, 24.2 nCPM)
- PDE4B: (cell type enhanced, 4839.5 nCPM)
- IL17D: (group enriched, 139.0 nCPM)
- LHFPL4: (group enriched, 55.9 nCPM)
- IRF9: (cell type enhanced, 54.8 nCPM)
- LIX1: (cell type enhanced, 210.0 nCPM)
- NRIP1: (cell type enhanced, 653.1 nCPM)
- H2AC25: (cell type enhanced, 10.9 nCPM)
- ARHGAP23: (group enriched, 171.6 nCPM)
- OR2L2: (cell type enhanced, 11.3 nCPM)
- SMCO3: (group enriched, 7.5 nCPM)
- AKT3: (group enriched, 1045.5 nCPM)
- H2BC26 (H2B clustered histone 26): (group enriched, 4.1 nCPM)
- BTBD7: (group enriched, 278.6 nCPM)
- CCL4L2: (cell type enhanced, 12.3 nCPM)
- NKAIN2: (cell type enhanced, 2965.9 nCPM)
- PAQR8: (cell type enhanced, 1.1 nCPM)
- CD68: (cell type enhanced, 72.0 nCPM)
- H2BC18: (cell type enhanced, 88.6 nCPM)
- COL16A1: (cell type enhanced, 146.2 nCPM)
- SLN: (group enriched, 306.2 nCPM)
- GABRG3: (cell type enhanced, 1541.1 nCPM)
- EIF4A1: (cell type enhanced, 81.7 nCPM)
- MND1: (cell type enriched, 45.0 nCPM)
- IFIT1 (interferon induced protein with tetratricopeptide repeats 1): (cell type enhanced, 76.1 nCPM)
- WDR86: (cell type enhanced, 57.3 nCPM)
- CAPN3: (cell type enriched, 301.4 nCPM)
- LAIR1: (cell type enriched, 84.6 nCPM)
- EFS: (cell type enhanced, 63.5 nCPM)
- TMEFF2: (cell type enhanced, 1438.5 nCPM)
- MUC22: (group enriched, 5.3 nCPM)
- CCN5: (cell type enhanced, 202.0 nCPM)
- MRPL38: (cell type enhanced, 24.7 nCPM)
- PDE10A: (cell type enhanced, 1479.4 nCPM)
- ASIC2: (group enriched, 290.2 nCPM)
- TSNAX: (group enriched, 81.9 nCPM)
- ZNF488: (cell type enhanced, 41.0 nCPM)
- GSK3A (glycogen synthase kinase 3 alpha): (cell type enhanced, 12.4 nCPM)
- DLGAP2 (DLG associated protein 2): (group enriched, 277.3 nCPM)
- KCTD15: (cell type enhanced, 68.4 nCPM)
- ZNF623: (group enriched, 17.8 nCPM)
- ARL5C: (group enriched, 17.0 nCPM)
- SAMHD1: (cell type enhanced, 907.4 nCPM)
- TCEAL5: (cell type enhanced, 53.5 nCPM)
- CIDEB: (cell type enhanced, 3.5 nCPM)
- ZMAT1: (cell type enhanced, 325.5 nCPM)
- ERMN: (group enriched, 273.5 nCPM)
- SLC18B1: (cell type enhanced, 166.9 nCPM)
- ELMO1: (cell type enhanced, 1925.0 nCPM)
- RGL1 (ral guanine nucleotide dissociation stimulator like 1): (cell type enhanced, 350.9 nCPM)
- MEIKIN: (cell type enriched, 196.8 nCPM)
- ETV5: (cell type enhanced, 229.5 nCPM)
- AGPAT1: (cell type enhanced, 21.9 nCPM)
- CMC2: (cell type enhanced, 111.4 nCPM)
- ADAP2: (group enriched, 227.0 nCPM)
- GPR88: (group enriched, 32.3 nCPM)
- KCNMB4: (cell type enriched, 642.0 nCPM)
- KLHL1 (kelch like family member 1): (group enriched, 360.2 nCPM)
- TBXAS1: (cell type enhanced, 1054.5 nCPM)
- CARMIL3: (group enriched, 9.4 nCPM)
- ADGRA2: (cell type enhanced, 73.4 nCPM)
- CYFIP1: (cell type enriched, 1105.8 nCPM)
- ZNF892: (cell type enhanced, 47.2 nCPM)
- MCM8: (cell type enhanced, 9.9 nCPM)
- LPL (lipoprotein lipase): (group enriched, 410.2 nCPM)
- PTGES3L (prostaglandin E synthase 3 like): (cell type enhanced, 1.5 nCPM)
- RIN3: (cell type enhanced, 423.5 nCPM)
- IFNGR2: (cell type enhanced, 174.1 nCPM)
- FEZF1: (cell type enhanced, 9.2 nCPM)
- MMD2: (group enriched, 308.3 nCPM)
- KIAA0319: (cell type enhanced, 190.9 nCPM)
- GSTT2B: (cell type enhanced, 3.6 nCPM)
- TBC1D24: (cell type enhanced, 32.6 nCPM)
- ARHGAP33: (cell type enhanced, 31.9 nCPM)
- CD22: (cell type enhanced, 239.5 nCPM)
- A2M: (cell type enhanced, 848.5 nCPM)
- RHOA: (cell type enhanced, 107.5 nCPM)
- SFMBT2: (cell type enhanced, 2869.7 nCPM)
- RCSD1: (cell type enhanced, 389.0 nCPM)
- PLSCR3: (group enriched, 6.5 nCPM)
- ADAMTSL1: (cell type enriched, 3894.9 nCPM)
- SPECC1L (sperm antigen with calponin homology and coiled-coil domains 1 like): (group enriched, 263.8 nCPM)
- LSS: (group enriched, 190.0 nCPM)
- ABCF2: (group enriched, 11.2 nCPM)
- TMEM165: (cell type enhanced, 1125.2 nCPM)
- RRH: (group enriched, 233.2 nCPM)
- PHKG1: (group enriched, 149.2 nCPM)
- WNT2B: (cell type enhanced, 150.1 nCPM)
- BOK: (cell type enhanced, 80.1 nCPM)
- MOXD1: (cell type enhanced, 262.4 nCPM)
- ANKDD1A (ankyrin repeat and death domain containing 1A): (cell type enhanced, 414.7 nCPM)
- ADAMTS13 (ADAM metallopeptidase with thrombospondin type 1 motif 13): (cell type enhanced, 19.6 nCPM)
- DOCK4: (cell type enhanced, 6744.0 nCPM)
- ATP1B2: (group enriched, 353.1 nCPM)
- CORO7: (group enriched, 45.2 nCPM)
- SMAD9: (cell type enhanced, 206.5 nCPM)
- QDPR: (cell type enhanced, 654.6 nCPM)
- ACSBG1: (cell type enhanced, 363.2 nCPM)
- ADAM23: (cell type enhanced, 198.2 nCPM)
- ABI3BP: (cell type enhanced, 395.8 nCPM)
- CYP26A1: (cell type enhanced, 27.2 nCPM)
- NXPH4: (cell type enhanced, 17.7 nCPM)
- USP49: (group enriched, 70.5 nCPM)
- ADCY8: (cell type enhanced, 365.7 nCPM)
- DYRK1B: (cell type enhanced, 8.4 nCPM)
- ZCCHC24: (cell type enhanced, 312.3 nCPM)
- HERC3: (group enriched, 184.3 nCPM)
- FRMD5: (cell type enhanced, 2998.8 nCPM)
- TBX2: (cell type enhanced, 177.0 nCPM)
- EIF3C: (cell type enhanced, 25.4 nCPM)
- LPAR5: (cell type enhanced, 119.7 nCPM)
- FAM167A: (cell type enhanced, 43.3 nCPM)
- NLGN2: (group enriched, 67.7 nCPM)
- SGPL1: (group enriched, 51.8 nCPM)
- CFP: (cell type enhanced, 2.5 nCPM)
- TAS2R14: (cell type enhanced, 1.5 nCPM)
- VPS53: (cell type enhanced, 119.4 nCPM)
- MSI2: (cell type enhanced, 2836.6 nCPM)
- SLCO1C1: (group enriched, 1367.0 nCPM)
- NOVA1: (cell type enhanced, 2589.9 nCPM)
- GDAP1: (cell type enhanced, 470.9 nCPM)
- APBB1IP: (group enriched, 2215.0 nCPM)
- SPHK1 (sphingosine kinase 1): (cell type enhanced, 141.8 nCPM)
- DLEU7: (cell type enhanced, 276.8 nCPM)
- VSTM2B: (group enriched, 135.6 nCPM)
- PMP22: (cell type enhanced, 1577.5 nCPM)
- CBY3: (group enriched, 2.4 nCPM)
- APBB1 (amyloid beta precursor protein binding family B member 1): (cell type enhanced, 151.7 nCPM)
- APBA2: (cell type enhanced, 165.6 nCPM)
- CASK: (cell type enhanced, 686.0 nCPM)
- GRM7: (group enriched, 1533.4 nCPM)
- TAB2: (cell type enhanced, 616.6 nCPM)
- GOLGA7B: (cell type enhanced, 80.6 nCPM)
- PROX2: (cell type enhanced, 9.6 nCPM)
- LONRF2: (cell type enhanced, 1795.6 nCPM)
- ZNF112: (cell type enhanced, 19.3 nCPM)
- SULT1A1: (cell type enhanced, 46.5 nCPM)
- KANSL1: (group enriched, 790.8 nCPM)
- ZNF593OS: (group enriched, 163.2 nCPM)
- PALS2: (cell type enhanced, 677.8 nCPM)
- COLGALT2: (cell type enhanced, 414.7 nCPM)
- SPEGNB: (cell type enhanced, 9.9 nCPM)
- TUBB: (cell type enhanced, 43.4 nCPM)
- ZNF676: (cell type enhanced, 39.3 nCPM)
- FAM169A: (cell type enhanced, 437.9 nCPM)
- NPIPA5: (cell type enhanced, 1.1 nCPM)
- CMKLR1: (group enriched, 98.4 nCPM)
- TPD52L2 (TPD52 like 2): (cell type enhanced, 47.6 nCPM)
- PCDHGA3: (cell type enhanced, 3.6 nCPM)
- ENHO: (cell type enhanced, 122.2 nCPM)
- ADGRB3: (group enriched, 3658.5 nCPM)
- FYB1: (cell type enhanced, 985.5 nCPM)
- ERBB4: (cell type enhanced, 10589.5 nCPM)
- ZNF343: (cell type enhanced, 19.6 nCPM)
- DDX39B: (group enriched, 85.3 nCPM)
- ADAM22: (cell type enhanced, 488.3 nCPM)
- USP24: (cell type enhanced, 587.5 nCPM)
- MSI1: (cell type enhanced, 135.4 nCPM)
- GRAMD1C: (cell type enhanced, 322.7 nCPM)
- SEC14L3: (cell type enhanced, 104.6 nCPM)
- TIGD5: (group enriched, 4.7 nCPM)
- NEURL4: (cell type enhanced, 11.0 nCPM)
- B3GALNT2: (cell type enhanced, 69.6 nCPM)
- MAP6D1: (cell type enriched, 102.1 nCPM)
- SH3RF3: (cell type enhanced, 627.5 nCPM)
- STARD13: (cell type enhanced, 1264.8 nCPM)
- SMIM11 (small integral membrane protein 11): (cell type enhanced, 1.6 nCPM)
- ZMYM6: (group enriched, 108.9 nCPM)
- CIROP: (group enriched, 1.3 nCPM)
- COQ8A: (group enriched, 26.9 nCPM)
- SLC2A6: (cell type enhanced, 9.7 nCPM)
- CYP46A1: (cell type enhanced, 89.0 nCPM)
- MAB21L1: (cell type enhanced, 152.5 nCPM)
- ANKHD1: (group enriched, 209.2 nCPM)
- GABRA2: (group enriched, 1024.6 nCPM)
- NOP2: (cell type enhanced, 13.0 nCPM)
- PINX1 (PIN2 (TERF1) interacting telomerase inhibitor 1): (group enriched, 4.4 nCPM)
- TJP1: (group enriched, 1082.2 nCPM)
- PCDHA5: (group enriched, 5.3 nCPM)
- PLXDC2 (plexin domain containing 2): (cell type enhanced, 7582.4 nCPM)
- SFRP5: (cell type enhanced, 121.2 nCPM)
- TNFRSF19: (cell type enhanced, 228.1 nCPM)
- ZNF197 (zinc finger protein 197): (group enriched, 67.1 nCPM)
- LMO3 (LIM domain only 3): (cell type enhanced, 401.5 nCPM)
- APCDD1: (cell type enhanced, 193.1 nCPM)
- TRIM9 (tripartite motif containing 9): (cell type enhanced, 805.0 nCPM)
- KLRK1: (group enriched, 25.1 nCPM)
- S1PR5: (cell type enhanced, 25.2 nCPM)
- ADGRB2: (cell type enhanced, 34.6 nCPM)
- GUCY1A2: (cell type enhanced, 313.1 nCPM)
- PIGW: (cell type enhanced, 3.4 nCPM)
- FGF14: (cell type enhanced, 4868.1 nCPM)

Gene class: Elevated expression in Glial cells (cell type group)
